Gene set: SMAD3
Organism: Homo sapiens
Source: Harmonizome dataset MotifMap Predicted Transcription Factor Targets
Set type: transcription factor
Association: target gene-transcription factor associations predicted using known transcription factor binding site motifs
Measurement: association by computational motif search
SMAD family member 3. The protein encoded by this gene belongs to the SMAD, a family of proteins similar to the gene products of the Drosophila gene 'mothers against decapentaplegic' (Mad) and the C. elegans gene Sma. SMAD proteins are signal transducers and transcriptional modulators that mediate multiple signaling pathways. This protein functions as a transcriptional modulator activated by transforming growth factor-beta and is thought to play a role in the regulation of carcinogenesis. [provided by RefSeq, Apr 2009] (NCBI Entrez Gene Database, 4088)

Genes (186):
ABCB9, ADAM15, ADGRB3, AFDN, AGAP3, ALX1, ANKDD1A, ANKRD44, APOBR, ARFGAP2, ARL5C, ARMCX4, ASCC2, ATF7IP, ATL2, ATN1, ATP2A1, ATP2B1-AS1, AUTS2, BAZ2B, BEST3, BMP5, CACNB2, CADM3, CADM4,
CADPS, CAMK2A, CARMIL3, CCNB3, CDKN1A, CHD9, CLDN16, CLDN4, CNNM4, COL4A3, CPA1, CRAT, CRIP3, CUL7, DACT1, DBN1, DCTN3, DENND1B, DLGAP4, DPYD, DTNBP1, EFNA5, EGOT, EPB41, EPC1,
EPHX3, ETS2, EVI5L, FHIP1B, GBX1, GLRA4, GPR21, GRIA3, GRIK2, GRM2, GSAP, GSN, HCRT, HMX3, HOXA5, HPS1, HSPB3, IGSF9B, IKZF4, IRS1, ITIH4, JARID2, KAT6A, KCNC1, KCNC2,
KCTD15, KDM6B, KHDRBS3, KIRREL1, KLC4, LCNL1, LINC00173, LINC00486, LINC00886, LMO1, LOC100240735, LOC100505474, MADD, MAP3K13, MAP3K7CL, MAST4, MED14, MEIS1, MGC45800, MGLL, MINAR1, MIR10A, MIR135A2, MIR142, MIR196A2,
MIR382, MIR5579, MIR605, MIR9-2, MPPED1, MRTFB, MSGN1, MSL1, MTHFD2L, MYH11, NAV2-AS5, NCKIPSD, NDST2, NEUROD2, NEUROG1, NFASC, NFKB1, NHS, NLGN3, NMNAT2, NOS2, NOS3, NRXN3, NXPH4, NYAP1,
NYX, OLIG3, OSM, OTX2-AS1, PABPC5, PAPLN, PCDH17, PCDHGC4, PDE1C, PDE4A, PFDN1, PLCXD2, PLPPR1, PNCK, PPP3CB, PPRC1, PRDM1, PSORS1C3, PTMA, PTPN2, QTMAN, R3HDML, RABGAP1, RABGAP1L, RBM24,
RBM3, RGS14, RGS16, RIMKLB, RMST, ROGDI, RPS6KB1, RUBCN, RUNX1, RUNX2, SARNP, SCFD1, SCGB1C1, SETD5, SHTN1, SIPA1, SIRT7, SKIL, SLC24A4, SLF2, SMAD3, SNPH, SRRM3, TAL1, TBC1D24,
TENM2, TFAP2D, TMEM170B, TPM2, VSTM2L, WARS2, WASF2, ZFTRAF1, ZMIZ1, ZNF423, ZNF608
